regulation of protein binding
Homo sapiens, Gene Ontology annotations

Any process that modulates the frequency, rate or extent of protein binding.

Identifier: GO:0043393
Parent terms: is a regulation of binding
Child terms with annotated genes: negative regulation of protein binding (20); positive regulation of protein binding (9); regulation of receptor binding (3)
Aspect: biological process
Evidence codes: IMP mutant phenotype

Genes annotated directly (1):
- LDLRAP1 (low density lipoprotein receptor adaptor protein 1): involved in, IMP PMID:15166224

Further genes annotated to more specific terms (31):
BAX NVL GSK3B MAPK8 SYMPK XIRP1 MITD1 PSME3IP1 ROCK1 TMC8 DDX11 SLPI ITGB1BP1 GTF2F1 BMP4 RARRES2 USP9X NES RACK1 DNAJB2 IDE STYX TRIM21 DTX3L EFHB
PTPRF AKTIP RAPGEF2 GOLGA2 AURKA CCRL2
